Motor Cortex-cluster-SST+ TH+ Layer 6 GABAergic Neuron
Homo sapiens, Enrichr library Azimuth 2023

Set type: marker genes of a cell type
Resource: https://azimuth.hubmapconsortium.org/

Genes (9):
PTPRK GPC5 SST TH ERBB4 GABRG1 KLHL29 WIF1 RAB3B
